Disease: Kawasaki disease
Species: Caenorhabditis elegans
Database: Alliance of Genome Resources disease annotations
Description: A lymphadenitis characterized by swelling of cervical lymph nodes in infants and young children and inflammation of medium-sized blood vessels and that symptoms of fever, congestion of ocular conjunctivae, reddening of lips, reddening of oral cavity, protuberance of tongue papillae and edema of extremities.
Identifier: DOID:13378
Synonyms: acute febrile MCLS; acute febrile mucocutaneous lymph node syndrome; infantile polyarteritis; Kawasaki's disease; Kawasaki syndrome; KD
Parent terms: is a lymphadenitis; is a syndrome; is a vasculitis; is a vascular skin disease
Evidence codes: IEA electronic annotation

Associated genes (7):
- cri-2 (Putative metalloproteinase inhibitor tag-225): marker via orthology, IEA based on TIMP1 (Hsa)
- hmg-1.2 (High mobility group protein 1.2): marker via orthology, IEA based on HMGB1 (Hsa)
- hsp-1 (Heat shock protein hsp-1): implicated via orthology, IEA based on HSPA1A (Hsa), HSPA1L (Hsa)
- K03B8.6 (uncharacterized protein): marker via orthology, IEA based on MMP9 (Hsa)
- ver-1 (Protein ver-1): marker via orthology, IEA based on FLT1 (Hsa)
- ver-3 (Tyrosine-protein kinase receptor ver-3): marker via orthology, IEA based on FLT1 (Hsa)
- ver-4 (Tyrosine-protein kinase receptor ver-4): marker via orthology, IEA based on FLT1 (Hsa)
